Organism: Sus scrofa
Source: Gene Ontology annotations
Aspect: biological process
Evidence codes: IBA biological aspect of ancestor; IEA electronic annotation

Genes annotated directly (4):
- BMP10 (bone morphogenetic protein 10): involved in, IEA
- RBP4 (retinol binding protein 4): involved in, IEA
- HEY2 (hes related family bHLH transcription factor with YRPW motif 2): involved in, IEA
- ADGRG6 (adhesion G protein-coupled receptor G6): involved in, IBA

GO term: heart trabecula formation
The process of creating a trabecula in the heart. A trabecula is a tissue element in the form of a small beam, strut or rod.
Identifier: GO:0060347
Synonyms: cardiac trabecula formation; cardiac trabeculation; heart trabeculation
Parent terms: is a trabecula formation; part of cardiac chamber morphogenesis; part of heart trabecula morphogenesis
